GO term: alcohol dehydrogenase (NAD+) activity
Species: Xenopus tropicalis
Database: Gene Ontology annotations
Description: Catalysis of the reaction: an alcohol + NAD+ = an aldehyde or ketone + NADH + H+.
Identifier: GO:0004022
Synonyms: aldo-keto reductase (NAD) activity
Parent terms: is a alcohol dehydrogenase [NAD(P)+] activity
Child terms with annotated genes: L-iditol 2-dehydrogenase (NAD+) activity (1); all-trans-retinol dehydrogenase (NAD+) activity (15)
Aspect: molecular function
Evidence codes: IBA biological aspect of ancestor; IEA electronic annotation

Genes annotated directly (2):
- adh4 (alcohol dehydrogenase 4 (class II), pi polypeptide): enables, IBA
- adh5 (alcohol dehydrogenase 5 (class III), chi polypeptide): enables, IEA; IBA

Genes annotated directly: enables, IEA (6):
- adh1 (alcohol dehydrogenase 1)
- adh1a (alcohol dehydrogenase 1A (class I), alpha polypeptide)
- adh1b (alcohol dehydrogenase 1B (class I), beta polypeptide)
- adh6 (alcohol dehydrogenase 6 (class V))
- adh7 (alcohol dehydrogenase 7 (class IV), mu or sigma polypeptide)
- adhfe1 (alcohol dehydrogenase, iron containing 1)

Further genes annotated to more specific terms (11):
adh1c, arhgdig, dhrs3, dhrs9, LOC100486839, rdh5, rdh7, rdh8, sdr16c5, sord, XB5957220
